vacuole fusion, non-autophagic
Homo sapiens, Gene Ontology annotations

The fusion of two vacuole membranes to form a single vacuole.

Identifier: GO:0042144
Synonyms: homotypic vacuole fusion; homotypic vacuole fusion (non-autophagic); homotypic vacuole fusion, non-autophagic; vacuole fusion (non-autophagic)
Parent terms: is a vacuole fusion
Aspect: biological process
Evidence codes: IBA biological aspect of ancestor

Genes annotated directly (2):
- VPS16 (VPS16 core subunit of CORVET and HOPS complexes): involved in, IBA
- YKT6 (YKT6 vesicular SNARE protein): involved in, IBA
